pyridoxal phosphate binding
Homo sapiens, Harmonizome dataset GO Molecular Function Annotations 2025

Interacting selectively and non-covalently with pyridoxal 5' phosphate, 3-hydroxy-5-(hydroxymethyl)-2-methyl4-pyridine carboxaldehyde 5' phosphate, the biologically active form of vitamin B6. (Gene Ontology, GO_0030170)

Link: http://amigo.geneontology.org/amigo/term/GO:0030170
Set type: molecular function
Association: gene-molecular function associations from curated gene annotations
Measurement: association by literature curation

Genes (21):
AGXT CISD1 PYGM OAT SHMT1 PSAT1 SRR VSIG2 FBF1 PYGL PYGB PDXK THNSL2 GLDC PNPO SHMT2 PLPBP ACCS ABAT LOC102724560 SBDS
